Organism: Mus musculus
Source: miEAA, miRTarBase mature

microRNAs (1):
mmu-miR-223-3p

microRNA set: Tom1l2
